Organism: Caenorhabditis elegans
Source: WormEnrichr library Anatomic Associations WormBase 2018
Set type: genes associated with an anatomical structure

Genes (35):
aex-6, aha-1, cam-1, ceh-14, ceh-20, chdp-1, cysl-1, dop-5, egl-21, flp-10, goa-1, gpa-16, hid-1, hlh-14, inx-7, kin-19, mec-7, nlp-1, nlp-15, npr-4, ntr-1, pag-3, pdf-2, pkc-1, poml-1,
pxf-1, rhgf-2, ser-2, slt-1, srab-12, unc-36, unc-53, unc-69, unc-9, zig-3

Set: BDUL(WBbt:0003812)
